# Lymphatic Endothelium Cell, spleen

Organism: Homo sapiens
Source: Human Reference Atlas ASCT+B tables
Organ: spleen
References: https://doi.org/10.1369/jhc.4A6514.2005; Garrafa E, Trainini L, Benetti A, Saba E, Fezzardi L, Lorusso B, Borghetti P, Bottio T, Ceri E, Portolani N, Bonardlli S, Giulini SM, Annibale G, Corradi A, Imberti L, Caruso A. Isolation, purification, and heterogeneity of human lymphatic endothelial cells from different tissues. Lymphology. 2005 Dec;38(4):159-66. PMID: 16515224.; PMID:16515224; https://doi.org/10.1369%2Fjhc.4A6514.2005

Protein markers (7):
Lyve-1++, Ulex++, CD31+, Prox-1++, D2-40H+, Podoplanin+, vWF+/-

Located in: White Pulp Lymphatic Vessels; Inner PALS; Lymphatic Vessels
